Cell type: Satellite glial cells
Species: Homo sapiens
Database: PanglaoDB
Organ: Brain
Germ layer: Ectoderm

Canonical markers (24):
SSTR1, TGFA, SOX2, P2RX7, TNF, GFAP, CXCL8, P2RY12, JAK2, IL6, GLUL, EDNRB, AQP4, EPOR, BDKRB2, TLR4, CNGA3, CDH1, KCNJ10, IL17A, SLC6A1, MAPK1, SLC1A3, PTGDS
